Transcription factor: NKX3-1 (NK3 homeobox 1)
Species: Homo sapiens
Database: ChEA3 tissue library, hematopoietic
Content: genes co-expressed with the factor in samples of this tissue

Co-expressed genes (300):
RP5-925F19.1, FGF7P2, ABHD17AP8, SCN2A, AC073135.4, RP11-822E23.5, MTCO1P43, FOSL1P1, RP11-358N4.3, SNRPCP17, OR7A3P, NMNAT1P3, HNF4A, RP11-312J18.7, LINC02572, OR6Q1, GS1-541M1.2, RP11-12D5.2, TLR12P, GLUD1P4, SMCP, ZNHIT1P1, ENPP7P1, RP11-790I12.3, KRTAP4-11,
CEACAMP8, FAM201B, RP11-241F15.5, HLA-F, RP11-1281K21.9, RP1-85D24.1, RP11-159K7.1, VN1R69P, RP1-85D24.2, NEFMP1, AP000889.2, OR5AK2, KRT18P47, ZNF735, TAAR2, RP1-85D24.3, ANKRD26P2, CIMAP1D, GAPDHP37, ZNF829, SRIP3, RP11-88L20.1, DMRTA2, NME5, AC018865.5,
DRAM2, CTC-412M14.6, FGFR3P5, ZKSCAN5, ARL13B, MRGPRX1, FOSL1, OR4A41P, APCDD1L, PON2, ASB7, SRIP2, PPP1R2B, TRBV6-9, APOOP1, USP44, AADACL4, WWC1, VN2R9P, DKK4, POLR1HASP, DNAH17, ENSAP1, CTD-2345H1.1, RP11-143E21.1,
COX6CP6, NKAIN1P1, NBEAL1, ARHGEF10, SRGAP1, DUX4L18, MYORG, TARM1, HSPA8P6, OR51C1, SIGLEC28P, RP11-439K3.4, RP11-146D12.5, KDM2B, AL023806.1, RP11-195C7.3, C5orf15, PLD5, DCP1A, CTD-2336H13.1, TPD52L1, AC104304.4, DNAH3, CYB5R4, MUSK,
TRIM60P9Y, UNC80, SOWAHB, ERBB4, FABP2, CTD-2290C23.1, PDSS1, RARRES2P5, GDPGP1, SVEP1, CADPS, LRRK1, CCDC170, XRCC6P4, STK17A, DOCK11, ZNF713, RP11-286H14.1, SAG, FBXO31, ECE1, RP11-402K9.1, CTD-2267D19.7, RP11-62H7.3, NPB,
SLC18A1, TIMM21, ZBTB26, H2BC16P, TBC1D5, RPH3A, CTB-49A3.1, RP11-323A7.1, PHKG1P2, SSUH2, C2orf78, RP11-570L14.1, RP11-262H14.5, RP11-551L14.4, RP11-606M12.1, ZNF321P, RP5-1000K24.2, TUBB8B, PRKX, CAPRIN2, SEC14L3, RP3-340B19.5, STAP2, CMC2, ERBB2,
MTCO3P15, WIZP1, SLC25A53, RP5-1128N12.2, INSL6, TRIM4, PRR16, RNF121, SCGB3A2, MTND2P12, MED9, CTD-2309H9.4, KCNH5, PAQR8, RP11-286H14.2, MYO5A, RP11-1134I14.2, NHSL1, OR5AK3P, FAM197Y7, RP11-440D17.1, CPN2, CYP2C61P, SYTL2, RP11-72M10.7,
CTA-221G9.10, RP11-377H23.1, AC152010.1, LL22NC03-23C6.15, OR5M3, RP11-72I18.1, OR10Q2P, BNIP3P3, OR5B2, RPS21P8, OR1AC1P, RP11-172C16.5, MTHFD2P3, RPL31P33, SSX19P, RP11-147B8.2, OTX2P1, MFAP3, RP11-61D1.2, ABCA9, RP11-347H15.1, TRAV31, TBX6, EFCAB11, OR8I4P,
RP1-321E8.5, RPS26P45, AC097374.2, OTOP3, SMARCE1P1, RP4-800O15.3, RP11-815D16.1, OR4A47, RP11-589M2.1, CT47A7, RP11-158N24.1, TRMT112P7, RP1-191J18.65, ZBP1, FLVCR1, GABRP, IDNK, RP11-545E8.1, DLGAP1, VGLL3, UBTFL5, RP3-419C19.3, GGPS1, ABCA12, RP11-72J9.1,
MFN1, UBE2U, RP11-1072C15.1, BOD1P1, IRF2BP1, ZNF471, SERPINA4, CFAP107, SP100, FCRL3, RP11-383G10.1, ZNF528, TMEM119, SEPTIN7P2, KRT18P20, SCN8A, DEPDC1B, CYP11A1, PON3, PATJ, FETUB, KCNV1, RP1-27O5.3, OPRD1, KIFC3,
ABAT, KRT16P6, RGS21, CATSPERG, SRRM4, ASAP3, OR7G1, CTD-2146O16.1, RP11-163O19.8, NEXMIF, SLC30A4, WDPCP, VN1R67P, ANKFN1, RP11-1016B18.1, IFNA2, RP5-837M10.1, CARS1P2, POLR2M, SLC9D1, SLC3A1, DLEC1, AKR1B15, SMIM12, RP11-393N21.1,
TEFM, MTND4P7, WDR97, NALCN, BICDL1, APOL4, CTC-327F10.1, ARL10, WASF3, CPLANE1, TECRL, MAP1LC3C, SIM2, OR6E1P, SLC46A1, RPAP2, KIF6, RP11-613F22.7, TRIM2, SIGLEC11, IGLV10-67, CNKSR3, AC114812.9, SLC44A3-AS1, BEND6
